ATPAF2 (Homo sapiens): relations recorded in curated interaction databases

ATPAF2 interacts with ACSM5 (BioGRID) [PMID 33961781]; AKAP8L (IntAct/BioGRID) [PMID 32296183]; APP (BioGRID) [PMID 21832049]; ATP5F1A (IntAct/BioGRID) [PMID 11410595, 27499296]; ATP5F1B (IntAct/BioGRID) [PMID 21516116, 25416956, 29892012, 31515488, 32296183, 33961781]; BEGAIN (IntAct/BioGRID) [PMID 25910212, 32296183]; CABP1 (BioGRID) [PMID 33961781]; CDC14A (IntAct/BioGRID) [PMID 32296183]; CDK2AP1 (IntAct/BioGRID) [PMID 32296183]; CEP57 (IntAct/BioGRID) [PMID 32296183]; CFAP206 (IntAct/BioGRID) [PMID 25910212]; CFAP68 (IntAct/BioGRID) [PMID 32296183]; CFTR (IntAct) [PMID 36012204]; CIMIP2B (IntAct/BioGRID) [PMID 32296183]; CLEC4D (BioGRID) [PMID 34709727]; CLEC4E (BioGRID) [PMID 34709727]; CLPP (BioGRID) [PMID 31056398, 32628020]; CLPX (IntAct/BioGRID) [PMID 28514442, 33961781]; COX5B (BioGRID) [PMID 33961781]; CRTC2 (IntAct/BioGRID) [PMID 32296183]; CTIF (IntAct/BioGRID) [PMID 32296183]; CTSL (BioGRID) [PMID 34709727]; CYSRT1 (IntAct/BioGRID) [PMID 32296183]; DDIT3 (IntAct/BioGRID) [PMID 25416956]; DLGAP4 (IntAct/BioGRID) [PMID 32296183].
ATPAF2 interacts with DNLZ (IntAct/BioGRID) [PMID 28514442, 33961781]; DPYSL4 (BioGRID) [PMID 33961781]; EBF1 (IntAct/BioGRID) [PMID 25416956, 25910212, 32296183]; EBF3 (IntAct/BioGRID) [PMID 32296183]; ECHS1 (IntAct/BioGRID) [PMID 26186194, 28514442, 33961781]; EIF4G1 (IntAct/BioGRID) [PMID 32296183]; EWSR1 (IntAct/BioGRID) [PMID 25416956, 25910212, 31515488]; FAM124A (BioGRID) [PMID 33961781]; FCHSD2 (IntAct/BioGRID) [PMID 32296183]; FDPS (IntAct/BioGRID) [PMID 28514442, 33961781]; FECH (IntAct/BioGRID) [PMID 28514442, 33961781]; FGB (BioGRID) [PMID 33961781]; FMC1 (IntAct/BioGRID) [PMID 27499296, 28514442, 33961781]; FNTB (IntAct/BioGRID) [PMID 32296183]; FSBP (IntAct/BioGRID) [PMID 25416956, 25910212]; GATD3 (BioGRID) [PMID 32877691]; GOLGA6L9 (IntAct/BioGRID) [PMID 32296183]; HINT2 (BioGRID) [PMID 33961781]; HMGCL (BioGRID) [PMID 33961781]; HMGN2 (IntAct/BioGRID) [PMID 30021884]; HSPD1 (IntAct/BioGRID) [PMID 29568061]; IFITM1 (BioGRID) [PMID 34709727]; IFITM3 (BioGRID) [PMID 34709727]; IKZF3 (IntAct/BioGRID) [PMID 21516116, 25416956, 25910212, 32296183]; IMMP2L (IntAct/BioGRID) [PMID 31617661].
ATPAF2 interacts with INCA1 (IntAct/BioGRID) [PMID 32296183]; KLHL22 (IntAct/BioGRID) [PMID 28514442, 33961781]; KRT34 (IntAct/BioGRID) [PMID 32296183]; KRT40 (IntAct/BioGRID) [PMID 25416956, 25910212]; KRTAP19-5 (IntAct/BioGRID) [PMID 32296183]; KRTAP19-6 (IntAct/BioGRID) [PMID 32296183]; KRTAP19-7 (IntAct/BioGRID) [PMID 32296183]; KRTAP6-2 (IntAct/BioGRID) [PMID 32296183]; KRTAP6-3 (BioGRID) [PMID 32296183]; LGALS9B (IntAct/BioGRID) [PMID 32296183]; LNX1 (IntAct/BioGRID) [PMID 25416956, 25910212, 32296183]; LRRFIP2 (IntAct/BioGRID) [PMID 25416956, 25910212, 31515488]; LRTM1 (BioGRID) [PMID 33961781]; LURAP1L (IntAct/BioGRID) [PMID 32296183]; LZTS2 (IntAct/BioGRID) [PMID 25416956, 25910212]; MAGEA6 (IntAct/BioGRID) [PMID 21516116, 25416956, 25910212, 32296183]; MAP10 (BioGRID) [PMID 33961781]; MCCC1 (BioGRID) [PMID 33961781]; MEDAG (IntAct/BioGRID) [PMID 32296183]; MGST3 (IntAct) [PMID 29568061]; MICAL1 (BioGRID) [PMID 35831314]; MIF4GD (IntAct/BioGRID) [PMID 32296183]; MRM1 (IntAct/BioGRID) [PMID 26186194, 28514442, 29568061, 33961781]; MRM3 (IntAct/BioGRID) [PMID 28514442, 33961781]; NDUFAB1 (IntAct/BioGRID) [PMID 26186194, 28514442, 33961781].
ATPAF2 interacts with NEK4 (IntAct/BioGRID) [PMID 25798074]; NME4 (IntAct/BioGRID) [PMID 32296183]; OXLD1 (IntAct/BioGRID) [PMID 26186194, 28514442, 33961781]; PAK5 (IntAct/BioGRID) [PMID 25416956, 25910212, 31515488]; PDK1 (IntAct/BioGRID) [PMID 29568061]; PIP5K1A (BioGRID) [PMID 35831314]; PKP4 (IntAct/BioGRID) [PMID 25416956, 25910212, 31515488]; POLR2J2 (BioGRID) [PMID 32296183]; POLR2J3 (IntAct/BioGRID) [PMID 32296183]; POLR3F (IntAct/BioGRID) [PMID 32296183]; POLR3H (IntAct/BioGRID) [PMID 32296183]; PPP1R16B (IntAct/BioGRID) [PMID 32296183]; PRDM14 (IntAct/BioGRID) [PMID 21516116, 25416956, 25910212, 32296183]; PRDM6 (IntAct/BioGRID) [PMID 32296183]; RAD54B (BioGRID) [PMID 25416956, 25910212]; RASL10B (BioGRID) [PMID 33961781]; RBM48 (IntAct/BioGRID) [PMID 32296183]; RCN1 (IntAct/BioGRID) [PMID 32296183]; REL (IntAct/BioGRID) [PMID 25416956, 25910212]; RPH3AL (IntAct/BioGRID) [PMID 32296183]; RPIA (IntAct/BioGRID) [PMID 25416956, 25910212, 32296183]; SAXO4 (IntAct/BioGRID) [PMID 32296183]; SORBS2 (IntAct/BioGRID) [PMID 25416956, 25910212]; SPATC1L (IntAct/BioGRID) [PMID 32296183]; SPG21 (IntAct/BioGRID) [PMID 25416956, 25910212, 28514442, 32296183, 33961781].
ATPAF2 interacts with TCHP (IntAct/BioGRID) [PMID 32296183]; TFIP11 (IntAct/BioGRID) [PMID 32296183]; TMPRSS2 (BioGRID) [PMID 34709727]; TOP3B (BioGRID) [PMID 34709727, 35748872]; TP53BP2 (IntAct/BioGRID) [PMID 25416956]; TRIM23 (IntAct/BioGRID) [PMID 25416956, 25910212, 31515488]; TRIM27 (IntAct/BioGRID) [PMID 25416956, 25910212]; TRIM67 (BioGRID) [PMID 36215168]; TRMT61B (IntAct/BioGRID) [PMID 28514442, 29568061, 33961781]; UBAP2 (IntAct/BioGRID) [PMID 32296183]; VWC2 (IntAct/BioGRID) [PMID 32296183]; WASHC1 (BioGRID) [PMID 32296183]; YARS2 (BioGRID) [PMID 33961781]; ZFP90 (IntAct/BioGRID) [PMID 32296183]; ZNF19 (IntAct/BioGRID) [PMID 32296183]; ZNF23 (IntAct/BioGRID) [PMID 32296183]; ZNF35 (IntAct/BioGRID) [PMID 32296183]; ZNF426 (IntAct/BioGRID) [PMID 32296183]; ZNF655 (IntAct/BioGRID) [PMID 32296183].